GO term: stamen morphogenesis
Species: Arabidopsis thaliana
Database: Gene Ontology annotations
Description: The process in which the anatomical structures of the stamen are generated and organized.
Identifier: GO:0048448
Parent terms: is a floral organ morphogenesis; part of stamen development
Child terms with annotated genes: stamen formation (4); anther morphogenesis (8)
Aspect: biological process
Evidence codes: IMP mutant phenotype

Genes annotated directly (2):
- BOB1 (HSP20-like chaperones superfamily protein): acts upstream of or within, IMP PMID:19571304
- ROXY1 (Thioredoxin superfamily protein): acts upstream of or within, IMP PMID:15728668

Further genes annotated to more specific terms (9):
CPD BRI1 MYB33 MS1 MYB65 GRP19 RPN10 GRP17 EMS1
